Organism: Bos taurus
Source: Gene Ontology annotations
Aspect: biological process
Evidence codes: IEA electronic annotation

Genes annotated directly (2):
- BAP1 (BRCA1 associated deubiquitinase 1): involved in, IEA
- NR4A3 (nuclear receptor subfamily 4 group A member 3): involved in, IEA

GO term: common myeloid progenitor cell proliferation
The multiplication or reproduction of common myeloid progenitor cells, resulting in the expansion of a cell population. A common myeloid progenitor cell is a progenitor cell committed to the myeloid lineage.
Identifier: GO:0035726
Parent terms: is a cell population proliferation
